SMC2
Homo sapiens, Harmonizome dataset MSigDB Cancer Gene Co-expression Modules

structural maintenance of chromosomes 2. Members of the structural maintenance of chromosomes, or SMC, family (e.g., SMC1A; MIM 300040) are critical for mitotic chromosome condensation in frogs and for DNA repair in mammals.[supplied by OMIM, Nov 2010] (NCBI Entrez Gene Database, 10592)

Link: http://www.broadinstitute.org/gsea/msigdb/cards/GNF2_SMC2L1
Set type: co-expressed gene
Association: gene-gene associations by co-expression of genes across collections of microarray samples
Measurement: gene expression by microarray or RNA-seq

Genes (33):
RFC3, ESPL1, HMMR, CKS2, SMC2, TTK, NDC80, CDK1, CDC20, KIF11, PRIM1, TOP2A, BIRC5, CCNB2, RFC4, MT1JP, CDCA8, CKS1B, RRM1, CENPE, BUB1, MCM6, FOXM1, CCNA2, MCM3,
KIF18B, ZWINT, SMC4, NUSAP1, CENPF, ASPM, PCNA, MYBL2
